Organism: Mus musculus
Source: Enrichr library MGI Mammalian Phenotype Level 4 2024
Set type: genes associated with a phenotype
Resource: http://www.informatics.jax.org/

Genes (24):
- Pilra (paired immunoglobin-like type 2 receptor alpha)
- Lrig3 (leucine-rich repeats and immunoglobulin-like domains 3)
- Immt (inner membrane protein, mitochondrial)
- Nfe2l2 (nuclear factor, erythroid derived 2, like 2)
- Bcr (BCR activator of RhoGEF and GTPase)
- Cul9 (cullin 9)
- Asah1 (N-acylsphingosine amidohydrolase 1)
- Unc93b1 (unc-93 homolog B1, TLR signaling regulator)
- Uaca (uveal autoantigen with coiled-coil domains and ankyrin repeats)
- Prf1 (perforin 1 (pore forming protein))
- Zscan10 (zinc finger and SCAN domain containing 10)
- Bbs4 (Bardet-Biedl syndrome 4)
- Rab27a (RAB27A, member RAS oncogene family)
- Stx11 (syntaxin 11)
- Ube3c (ubiquitin protein ligase E3C)
- Tomm6 (translocase of outer mitochondrial membrane 6)
- Prdx1 (peroxiredoxin 1)
- Lyz1 (lysozyme 1)
- Rnf168 (ring finger protein 168)
- Hyal2 (hyaluronoglucosaminidase 2)
- Prss12 (serine protease 12 neurotrypsin (motopsin))
- Wdr45 (WD repeat domain 45)
- Qsox1 (quiescin Q6 sulfhydryl oxidase 1)
- Gprc5c (G protein-coupled receptor, family C, group 5, member C)

Gene list: Increased Circulating Lactate Dehydrogenase Level MP:0011971
